Organism: Homo sapiens
Source: miEAA, miRPathDB GO Biological process mature

microRNAs (4):
hsa-miR-17-3p, hsa-miR-4418, hsa-miR-509-3-5p, hsa-miR-509-5p

microRNA set: negative regulation of phospholipase activity
